Organism: Homo sapiens
Source: miEAA, miRPathDB GO Cellular component mature

microRNAs (9):
hsa-miR-103a-3p hsa-miR-1183 hsa-miR-155-5p hsa-miR-15a-5p hsa-miR-195-5p hsa-miR-4310 hsa-miR-548as-3p hsa-miR-615-3p hsa-miR-7157-5p

microRNA set: Flemming body
